# CD8-positive alpha-beta T cell activation

Organism: Mus musculus
Source: miEAA, miRPathDB GO Biological process mature

microRNAs (6):
- mmu-miR-152-3p
- mmu-miR-378a-3p
- mmu-miR-148b-3p
- mmu-miR-1960
- mmu-miR-509-5p
- mmu-miR-148a-3p
